# vulva (part 2 of 2)

Organism: Caenorhabditis elegans
Source: Alliance of Genome Resources curated wild-type expression

female genital.

Genes expressed here, continued:
- nrd-1: (Nematoda Life Stage, in situ reporter) PMID:15338614
- zig-3 (Zwei Ig domain protein zig-3): (Nematoda Life Stage, in situ reporter) PMID:11809975
- mir-235: (Nematoda Life Stage, in situ reporter) PMID:18981266
- bec-1: (Nematoda Life Stage, in situ reporter) PMID:16111945
- ifb-1: (Nematoda Life Stage, in situ reporter) PMID:11427699; (Nematoda Life Stage, in situ reporter) PMID:14529618
- mtm-9: (Nematoda Life Stage, in situ reporter) PMID:21076391
- ins-7: (Nematoda Life Stage, in situ reporter) PMID:23539137
- ppw-1: (Nematoda Life Stage, expression assay) PMID:36790166
- nab-1: (Nematoda Life Stage, in situ reporter) PMID:17151015
- Y54F10AL.1: (Nematoda Life Stage, in situ reporter) PMID:15338614
- C23H4.6: (Nematoda Life Stage, in situ reporter) PMID:15338614
- eif-2gamma: (Nematoda Life Stage, in situ reporter) PMID:15338614
- mett-10: (Nematoda Life Stage, in situ reporter) PMID:19596901
- tsp-15: (adult Ce, in situ reporter) PMID:15454573
- pmpl-1: (adult Ce, in situ reporter) PMID:20226563; (larva Ce, in situ reporter) PMID:20226563
- miz-1: (Nematoda Life Stage, in situ reporter) PMID:15338614
- pan-1: (Nematoda Life Stage, in situ reporter) PMID:23682709
- nlp-7: (Nematoda Life Stage, in situ reporter) PMID:10676452
- srz-102: (Nematoda Life Stage, in situ reporter) PMID:29293491
- sup-28: (adult Ce, in situ reporter) PMID:27560950; (L4 larva Ce, in situ reporter) PMID:27560950
- tsp-14 (Tetraspanin-14): (Nematoda Life Stage, expression assay) PMID:31988138
- mir-41: (Nematoda Life Stage, in situ reporter) PMID:18981266
- F33H2.3: (Nematoda Life Stage, in situ reporter) PMID:15338614
- cal-4: (Nematoda Life Stage, in situ reporter) PMID:15338614
- cox-17: (Nematoda Life Stage, in situ reporter) PMID:15338614
- egl-18: (Nematoda Life Stage, in situ reporter) PMID:14975731
- syg-1: (Nematoda Life Stage, in situ reporter) PMID:12628183
- F53E4.1: (Nematoda Life Stage, in situ reporter) PMID:15338614
- rer-1 (Protein RER1 homolog): (larva Ce, in situ reporter) PMID:20226563; (Nematoda Life Stage, in situ reporter) PMID:15338614; 1 more
- mir-35: (Nematoda Life Stage, in situ reporter) PMID:18981266
- let-754: (Nematoda Life Stage, in situ reporter) PMID:15338614
- rege-1: (Nematoda Life Stage, in situ reporter) PMID:15338614
- lin-10: (Nematoda Life Stage, immunohistochemistry) PMID:10359617
- lnkn-1: (Nematoda Life Stage, in situ reporter) PMID:21611156; (Nematoda Life Stage, in situ reporter) PMID:15338614
- F47B8.8: (Nematoda Life Stage, in situ reporter) PMID:7581455
- mboa-7: (Nematoda Life Stage, in situ reporter) PMID:18094042
- vav-1: (Nematoda Life Stage, in situ reporter) PMID:16213217
- ubc-20: (Nematoda Life Stage, in situ reporter) PMID:15338614
- dpy-31: (Nematoda Life Stage, in situ reporter) PMID:20109220
- hsp-43: (Nematoda Life Stage, immunohistochemistry) PMID:10880338; (Nematoda Life Stage, immunohistochemistry) PMID:11001875
- dlg-1: (Nematoda Life Stage, expression assay) PMID:29348144
- tyra-3: (Nematoda Life Stage, in situ reporter) PMID:17082916
- mps-1: (Nematoda Life Stage, in situ reporter) PMID:12533541
- glb-18: (Nematoda Life Stage, in situ reporter) PMID:15338614
- ari-1.1: (Nematoda Life Stage, in situ reporter) PMID:16457801
- lir-3: (Nematoda Life Stage, in situ reporter) PMID:17244357
- ldb-1: (Nematoda Life Stage, in situ reporter) PMID:10993673
- srap-1: (Nematoda Life Stage, in situ reporter) PMID:23733356
- fath-1: (Nematoda Life Stage, in situ reporter) PMID:15338614
- nmt-1: (Nematoda Life Stage, in situ reporter) PMID:15338614
- cfim-2: (Nematoda Life Stage, in situ reporter) PMID:15338614
- sup-24: (adult Ce, in situ reporter) PMID:27560950; (L4 larva Ce, in situ reporter) PMID:27560950
- aha-1: (L4 larva Ce, in situ reporter) PMID:22901814
- hda-1: (Nematoda Life Stage, in situ reporter) PMID:23797102
- apl-1: (Nematoda Life Stage, in situ reporter) PMID:18262516; (Nematoda Life Stage, in situ reporter) PMID:20862215
- idhb-1: (Nematoda Life Stage, in situ reporter) PMID:15338614
- sup-5: (L4 larva Ce, in situ reporter) PMID:27560950; (adult Ce, in situ reporter) PMID:27560950
- rsp-1: (Nematoda Life Stage, in situ reporter) PMID:15338614
- elpc-3: (Nematoda Life Stage, in situ reporter) PMID:19593383
- siah-1: (Nematoda Life Stage, in situ reporter) PMID:15338614
- cdr-2: (Nematoda Life Stage, in situ reporter) PMID:15338614
- nhr-57: (Nematoda Life Stage, in situ reporter) PMID:17244357
- cfh-1: (Nematoda Life Stage, in situ reporter) PMID:15338614
- C10G8.8: (Nematoda Life Stage, in situ reporter) PMID:15338614
- Y53C12B.1: (Nematoda Life Stage, in situ reporter) PMID:15338614
- zipt-7.1: (Nematoda Life Stage, in situ reporter) PMID:15533247
- picd-1: (larva Ce, in situ reporter) PMID:35835800
- nduf-9 (NADH dehydrogenase): (Nematoda Life Stage, in situ reporter) PMID:15338614
- vps-52: (Nematoda Life Stage, in situ reporter) PMID:24244204; (Nematoda Life Stage, in situ reporter) PMID:15338614
- let-653: (Nematoda Life Stage, in situ reporter) PMID:15338614
- dop-4: (Nematoda Life Stage, in situ reporter) PMID:16001968
- tbx-2: (L4 larva Ce, in situ reporter) PMID:22901814
- unc-87: (Nematoda Life Stage, in situ reporter) PMID:25717181
- nhr-148: (Nematoda Life Stage, in situ reporter) PMID:15338614
- bed-3: (Nematoda Life Stage, in situ reporter) PMID:26234645
- ZC373.5 (putative methylthioribulose-1-phosphate dehydratase): (Nematoda Life Stage, in situ reporter) PMID:15338614
- eak-7: (Nematoda Life Stage, in situ reporter) PMID:20620993
- rig-4: (Nematoda Life Stage, in situ reporter) PMID:19341471
- egl-38: (L3 larva Ce, in situ reporter) PMID:22901814
- cubn-1: (Nematoda Life Stage, in situ reporter) PMID:15338614
- unc-23: (adult Ce, in situ reporter) PMID:26435886
- ceh-2: (L4 larva Ce, in situ reporter) PMID:22901814; (Nematoda Life Stage, in situ reporter) PMID:12810585
- drr-2: (Nematoda Life Stage, in situ reporter) PMID:20456299
- F01D4.5: (Nematoda Life Stage, in situ reporter) PMID:31043480
- ins-4: (Nematoda Life Stage, in situ reporter) PMID:23539137
- soc-1: (Nematoda Life Stage, in situ reporter) PMID:11689700
- adt-1: (Nematoda Life Stage, in situ reporter) PMID:11796737
- mir-1022 (ncRNA): (Nematoda Life Stage, in situ reporter) PMID:29481550
- itsn-1: (Nematoda Life Stage, in situ reporter) PMID:18298590
- tag-123: (Nematoda Life Stage, in situ reporter) PMID:15533247
- trpa-1: (Nematoda Life Stage, in situ reporter) PMID:17450139
- adt-2: (Nematoda Life Stage, in situ reporter) PMID:21256840
- egg-6: (Nematoda Life Stage, in situ reporter) PMID:22278925
- str-31: (Nematoda Life Stage, in situ reporter) PMID:29293491
- adm-4: (Nematoda Life Stage, in situ reporter) PMID:35294233
- col-19: (Nematoda Life Stage, in situ reporter) PMID:12619137
- rab-6.2: (Nematoda Life Stage, in situ reporter) PMID:22213799
- sup-7: (L4 larva Ce, in situ reporter) PMID:27560950; (adult Ce, in situ reporter) PMID:27560950
- git-1: (Nematoda Life Stage, in situ reporter) PMID:15338614
- mir-785: (Nematoda Life Stage, in situ reporter) PMID:18981266
- R07G3.8: (Nematoda Life Stage, in situ reporter) PMID:17244357
- F39H11.1: (Nematoda Life Stage, in situ reporter) PMID:15338614
- snap-29: (Nematoda Life Stage, in situ reporter) PMID:21545795
- pkc-3: (Nematoda Life Stage, immunohistochemistry) PMID:9422779
- phm-2: (Nematoda Life Stage, in situ reporter) PMID:30965033
- lin-29: (Nematoda Life Stage, in situ reporter) PMID:17244357; (Nematoda Life Stage, in situ reporter) PMID:32223899
- par-1: (Nematoda Life Stage, immunohistochemistry) PMID:12490197
- col-130: (Nematoda Life Stage, RNA in situ) PMID:16854972
- glb-12: (Nematoda Life Stage, in situ reporter) PMID:26621324
- grl-4: (Nematoda Life Stage, in situ reporter) PMID:15338614
- madd-2: (Nematoda Life Stage, in situ reporter) PMID:15338614
- cav-2: (Nematoda Life Stage, in situ reporter) PMID:15338614
- Y54G2A.18: (Nematoda Life Stage, in situ reporter) PMID:15338614
- mtm-1: (Nematoda Life Stage, in situ reporter) PMID:19816564
- ttyh-1: (Nematoda Life Stage, in situ reporter) PMID:15338614
- ntl-2.1: (Nematoda Life Stage, in situ reporter) PMID:15338614
- alg-1: (Nematoda Life Stage, immunohistochemistry) PMID:22448270; (Nematoda Life Stage, in situ reporter) PMID:19627982; 2 more
- spas-1: (L4 larva Ce, in situ reporter) PMID:32550364; (Nematoda Life Stage, RNA in situ) PMID:17531954
- sir-2.2 (NAD-dependent protein deacylase sir-2.2): (Nematoda Life Stage, in situ reporter) PMID:15338614
- rpl-24: (Nematoda Life Stage, in situ reporter) PMID:15338614
- unc-78: (Nematoda Life Stage, in situ reporter) PMID:21551072; (Nematoda Life Stage, in situ reporter) PMID:16525019
- dnpp-1: (Nematoda Life Stage, in situ reporter) PMID:23427264
- aak-2: (Nematoda Life Stage, in situ reporter) PMID:18408008
- nra-4: (Nematoda Life Stage, in situ reporter) PMID:15338614; (Nematoda Life Stage, in situ reporter) PMID:19609303
- mec-8 (RRM domain-containing protein): (Nematoda Life Stage, immunohistochemistry) PMID:12397108
- nstp-4: (Nematoda Life Stage, in situ reporter) PMID:17652078; (Nematoda Life Stage, in situ reporter) PMID:15338614
- sti-1: (Nematoda Life Stage, in situ reporter) PMID:19467242
- reps-1: (Nematoda Life Stage, in situ reporter) PMID:23424658
- rnst-2: (Nematoda Life Stage, in situ reporter) PMID:30102152
- crml-1: (Nematoda Life Stage, in situ reporter) PMID:21611156; (Nematoda Life Stage, in situ reporter) PMID:19244282
- maph-1.1: (Nematoda Life Stage, expression assay) PMID:27506200
- gsp-1: (Nematoda Life Stage, in situ reporter) PMID:15338614
- toh-1: (Nematoda Life Stage, in situ reporter) PMID:20109220
- cst-1: (Nematoda Life Stage, in situ reporter) PMID:16751106
- dpy-22: (Nematoda Life Stage, in situ reporter) PMID:11997343
- isw-1: (L4 larva Ce, in situ reporter) PMID:22901814
- dgk-1: (Nematoda Life Stage, in situ reporter) PMID:15338614
- T03F6.3: (Nematoda Life Stage, in situ reporter) PMID:15338614
- ccm-3: (Nematoda Life Stage, in situ reporter) PMID:15338614; (Nematoda Life Stage, in situ reporter) PMID:25743393; 1 more
- nlp-13: (Nematoda Life Stage, in situ reporter) PMID:10676452
- pod-2: (Nematoda Life Stage, in situ reporter) PMID:15338614
- rabx-5 (Rab5 GDP/GTP exchange factor): (Nematoda Life Stage, in situ reporter) PMID:32966783
- ell-1: (Nematoda Life Stage, in situ reporter) PMID:21880729
- ife-4: (Nematoda Life Stage, in situ reporter) PMID:15338614
- mir-48: (Nematoda Life Stage, in situ reporter) PMID:18981266
- dma-1: (Nematoda Life Stage, in situ reporter) PMID:22138642
- T24H10.1: (Nematoda Life Stage, in situ reporter) PMID:15338614
- djr-1.2: (Nematoda Life Stage, in situ reporter) PMID:15338614
- C17H11.6: (Nematoda Life Stage, in situ reporter) PMID:15338614
- prel-1: (Nematoda Life Stage, in situ reporter) PMID:15338614
- rskn-2: (Nematoda Life Stage, in situ reporter) PMID:15338614
- cids-1: (Nematoda Life Stage, in situ reporter) PMID:15338614
- peb-1: (Nematoda Life Stage, immunohistochemistry) PMID:11203704; (Nematoda Life Stage, in situ reporter) PMID:11203704; 1 more
- C16C10.4: (Nematoda Life Stage, in situ reporter) PMID:15338614
- fkh-9: (Nematoda Life Stage, in situ reporter) PMID:23586691
- cah-4: (Nematoda Life Stage, in situ reporter) PMID:22245567
- hinf-1: (Nematoda Life Stage, in situ reporter) PMID:15338614
- maea-1: (Nematoda Life Stage, in situ reporter) PMID:15338614
- M03C11.3: (Nematoda Life Stage, in situ reporter) PMID:11997343
- ceh-83: (Nematoda Life Stage, in situ reporter) PMID:17244357
- Y32H12A.8: (Nematoda Life Stage, in situ reporter) PMID:15338614
- rcan-1: (Nematoda Life Stage, in situ reporter) PMID:27871170
- tkt-1: (Nematoda Life Stage, in situ reporter) PMID:15338614
- clp-1: (Nematoda Life Stage, in situ reporter) PMID:22479198
- fhod-1: (Nematoda Life Stage, in situ reporter) PMID:15338614
- cwc-15: (Nematoda Life Stage, in situ reporter) PMID:21611156
- mrpl-16: (Nematoda Life Stage, in situ reporter) PMID:15338614
- pop-1: (Nematoda Life Stage, immunohistochemistry) PMID:15649465
- cdh-4: (Nematoda Life Stage, in situ reporter) PMID:15338614
- adah-1: (Nematoda Life Stage, in situ reporter) PMID:15338614
- inx-9: (Nematoda Life Stage, in situ reporter) PMID:19621339
- hmg-1.2: (Nematoda Life Stage, in situ reporter) PMID:15338614
- adr-1: (Nematoda Life Stage, in situ reporter) PMID:12426375
- unc-73: (Nematoda Life Stage, in situ reporter) PMID:16140983
- mir-61: (Nematoda Life Stage, in situ reporter) PMID:18981266
- pbrm-1 (Bromo domain-containing protein;HMG box domain-containing protein): (Nematoda Life Stage, in situ reporter) PMID:15338614
- cls-1: (Nematoda Life Stage, in situ reporter) PMID:15338614
- exc-4: (Nematoda Life Stage, in situ reporter) PMID:14684823
- cyd-1: (Nematoda Life Stage, in situ reporter) PMID:10518501
- nra-2: (Nematoda Life Stage, in situ reporter) PMID:19609303
- mom-2: (Nematoda Life Stage, in situ reporter) PMID:20711352
- pals-26: (Nematoda Life Stage, in situ reporter) PMID:15338614
- set-18: (Nematoda Life Stage, in situ reporter) PMID:21611156
- yju-2 (Splicing factor YJU2): (Nematoda Life Stage, in situ reporter) PMID:15338614
- rpl-11.2: (Nematoda Life Stage, in situ reporter) PMID:15338614
- cwn-1: (Nematoda Life Stage, in situ reporter) PMID:20711352
- sdhb-1: (Nematoda Life Stage, in situ reporter) PMID:15338614
- snf-12: (Nematoda Life Stage, in situ reporter) PMID:21575913
- unc-62: (Nematoda Life Stage, in situ reporter) PMID:23586691; (Nematoda Life Stage, in situ reporter) PMID:19643105
- sup-34: (adult Ce, in situ reporter) PMID:27560950; (L4 larva Ce, in situ reporter) PMID:27560950
- abts-1 (Anion exchange protein): (Nematoda Life Stage, in situ reporter) PMID:15338614
- ins-15: (Nematoda Life Stage, in situ reporter) PMID:23539137
- smf-3 (NRAMP-like transporter smf-3): (Nematoda Life Stage, in situ reporter) PMID:19785996
- lit-1: (Nematoda Life Stage, in situ reporter) PMID:20624379; (Nematoda Life Stage, in situ reporter) PMID:24999833
- gpa-10: (Nematoda Life Stage, in situ reporter) PMID:15338614
- paa-1: (Nematoda Life Stage, in situ reporter) PMID:15338614
- sam-10: (Nematoda Life Stage, in situ reporter) PMID:21115607
- kin-10: (Nematoda Life Stage, immunohistochemistry) PMID:24824786
- erfa-3: (Nematoda Life Stage, in situ reporter) PMID:15338614
- atf-8: (Nematoda Life Stage, in situ reporter) PMID:17244357
- nhr-63: (Nematoda Life Stage, in situ reporter) PMID:17244357
- unc-60: (Nematoda Life Stage, immunohistochemistry) PMID:12679387
- rbc-1: (Nematoda Life Stage, in situ reporter) PMID:16480708
- ace-3: (Nematoda Life Stage, in situ reporter) PMID:12911746
- tre-2: (Nematoda Life Stage, in situ reporter) PMID:15338614
- kin-19: (Nematoda Life Stage, in situ reporter) PMID:21127398
- atp-3: (Nematoda Life Stage, in situ reporter) PMID:15338614
- zip-4: (Nematoda Life Stage, in situ reporter) PMID:17244357
- let-4: (Nematoda Life Stage, in situ reporter) PMID:22278925
- mnm-2: (Nematoda Life Stage, in situ reporter) PMID:17916347
- nurf-1: (Nematoda Life Stage, in situ reporter) PMID:23586691
- catp-7: (Nematoda Life Stage, expression assay) PMID:29547664
- cnb-1: (Nematoda Life Stage, in situ reporter) PMID:15338614
- nol-6: (Nematoda Life Stage, in situ reporter) PMID:15338614
- adk-1: (Nematoda Life Stage, in situ reporter) PMID:15338614
- shc-1: (Nematoda Life Stage, in situ reporter) PMID:15338614
- K10C3.4: (Nematoda Life Stage, in situ reporter) PMID:18824511
- let-526: (Nematoda Life Stage, in situ reporter) PMID:22119053
- gpa-14: (Nematoda Life Stage, in situ reporter) PMID:11997343
- hex-5 (beta-N-acetylhexosaminidase): (Nematoda Life Stage, in situ reporter) PMID:17636254
- mig-22 (Chondroitin sulfate synthase mig-22): (Nematoda Life Stage, immunohistochemistry) PMID:16982046; (Nematoda Life Stage, in situ reporter) PMID:15485872
- sqv-1: (Nematoda Life Stage, immunohistochemistry) PMID:12761549
- ampd-1: (Nematoda Life Stage, in situ reporter) PMID:15338614
- krr-1: (Nematoda Life Stage, in situ reporter) PMID:15338614
- eif-1.A: (Nematoda Life Stage, in situ reporter) PMID:15338614
- grl-25: (Nematoda Life Stage, in situ reporter) PMID:15338614
- nas-7: (Nematoda Life Stage, in situ reporter) PMID:20109220
- cogc-3: (Nematoda Life Stage, immunohistochemistry) PMID:16354716
- mec-3: (Nematoda Life Stage, in situ reporter) PMID:2576011
- pat-12: (Nematoda Life Stage, in situ reporter) PMID:15338614; (Nematoda Life Stage, in situ reporter) PMID:21130760
- alx-1: (Nematoda Life Stage, in situ reporter) PMID:16236769
- cap-1: (Nematoda Life Stage, expression assay) PMID:36897576
- pst-2: (Nematoda Life Stage, in situ reporter) PMID:19920077
- sft-4: (Nematoda Life Stage, in situ reporter) PMID:15533247; (Nematoda Life Stage, in situ reporter) PMID:15338614
- F37H8.5: (Nematoda Life Stage, in situ reporter) PMID:15338614
- ZK795.3: (Nematoda Life Stage, in situ reporter) PMID:15877817
- bicd-1: (Nematoda Life Stage, expression assay) PMID:29348144
- epn-1 (ENTH domain-containing protein): (Nematoda Life Stage, in situ reporter) PMID:23861060
- nhr-213: (Nematoda Life Stage, in situ reporter) PMID:17244357
- pfn-1: (Nematoda Life Stage, in situ reporter) PMID:16317718
- syf-3: (Nematoda Life Stage, in situ reporter) PMID:15338614
- lat-1: (Nematoda Life Stage, in situ reporter) PMID:19853563; (Nematoda Life Stage, in situ reporter) PMID:15338614
- lis-1 (Lissencephaly-1 homolog): (Nematoda Life Stage, in situ reporter) PMID:17376425; (Nematoda Life Stage, in situ reporter) PMID:15338614
- cog-1: (Nematoda Life Stage, in situ reporter) PMID:35504914; (Nematoda Life Stage, in situ reporter) PMID:30745431
- rnf-121: (Nematoda Life Stage, in situ reporter) PMID:20357004
- fahd-1: (Nematoda Life Stage, expression assay) PMID:26266933
- ztf-2: (Nematoda Life Stage, in situ reporter) PMID:16777607
- chup-1: (Nematoda Life Stage, in situ reporter) PMID:15533247
- lir-2: (L3 larva Ce, in situ reporter) PMID:22901814
- pacs-1: (Nematoda Life Stage, in situ reporter) PMID:16049479
- lgg-1: (Nematoda Life Stage, in situ reporter) PMID:12958363; (Nematoda Life Stage, immunohistochemistry) PMID:36856764
- mir-241: (Nematoda Life Stage, in situ reporter) PMID:18981266
- tat-3: (Nematoda Life Stage, in situ reporter) PMID:18072588
- rpn-5: (Nematoda Life Stage, in situ reporter) PMID:15338614
- hsp-16.2: (Nematoda Life Stage, immunohistochemistry) PMID:11001875
- nhr-40: (Nematoda Life Stage, in situ reporter) PMID:16920335
- F44A2.3: (Nematoda Life Stage, RNA in situ) PMID:17875205; (Nematoda Life Stage, in situ reporter) PMID:17875205
- jhdm-1: (Nematoda Life Stage, in situ reporter) PMID:15338614
- idha-1: (Nematoda Life Stage, in situ reporter) PMID:15338614
- K09A11.1: (adult hermaphrodite Ce, in situ reporter) PMID:22901814
- tep-1: (Nematoda Life Stage, in situ reporter) PMID:15338614
- mut-7: (Nematoda Life Stage, in situ reporter) PMID:15338614
- inx-13 (Innexin): (Nematoda Life Stage, immunohistochemistry) PMID:12064609
- cdc-42: (Nematoda Life Stage, in situ reporter) PMID:24632947
- C38H2.2: (Nematoda Life Stage, in situ reporter) PMID:15338614
- stn-2: (Nematoda Life Stage, in situ reporter) PMID:18791240
- rga-2: (Nematoda Life Stage, in situ reporter) PMID:17537791
- mib-1 (RING-type domain-containing protein): (L4 larva Ce, in situ reporter) PMID:29531012; (L3 larva Ce, in situ reporter) PMID:29531012; 1 more
- mig-14: (Nematoda Life Stage, in situ reporter) PMID:18160347
- tmem-184: (Nematoda Life Stage, in situ reporter) PMID:11997343
- vha-5: (Nematoda Life Stage, in situ reporter) PMID:17179093
- ins-28: (Nematoda Life Stage, in situ reporter) PMID:23539137
- sup-29 (tRNA-Trp): (L4 larva Ce, in situ reporter) PMID:27560950
- rpl-34: (Nematoda Life Stage, in situ reporter) PMID:15338614
- rbpl-1 (E3 ubiquitin-protein ligase RBBP6): (Nematoda Life Stage, in situ reporter) PMID:23536819
- ttm-1: (Nematoda Life Stage, in situ reporter) PMID:23717214
- fkb-6: (Nematoda Life Stage, in situ reporter) PMID:15338614
- rpl-28: (Nematoda Life Stage, in situ reporter) PMID:15338614
- vsra-1: (Nematoda Life Stage, expression assay) PMID:36790166
- pat-2: (Nematoda Life Stage, in situ reporter) PMID:17606640; (Nematoda Life Stage, in situ reporter) PMID:15338614
- exc-6: (Nematoda Life Stage, in situ reporter) PMID:15338614
- cpn-3: (Nematoda Life Stage, in situ reporter) PMID:21611156
- mask-1: (Nematoda Life Stage, in situ reporter) PMID:15338614
- apm-1: (Nematoda Life Stage, in situ reporter) PMID:10930467
- F08G12.1 (Rab-like protein 6): (Nematoda Life Stage, in situ reporter) PMID:15338614
- let-92: (Nematoda Life Stage, in situ reporter) PMID:15338614
- fshr-1: (Nematoda Life Stage, RNA in situ) PMID:17276913
- mir-54 (ncRNA): (Nematoda Life Stage, in situ reporter) PMID:18981266
- W09C5.1: (Nematoda Life Stage, in situ reporter) PMID:15338614; (Nematoda Life Stage, in situ reporter) PMID:21611156
- ser-5: (Nematoda Life Stage, in situ reporter) PMID:19193891
- mir-228: (Nematoda Life Stage, in situ reporter) PMID:18981266
- clh-1: (Nematoda Life Stage, in situ reporter) PMID:10610763
- mai-2: (Nematoda Life Stage, in situ reporter) PMID:15338614
- mir-71: (Nematoda Life Stage, in situ reporter) PMID:18981266
- daf-4: (Nematoda Life Stage, expression assay) PMID:31988138
- nhr-206: (Nematoda Life Stage, in situ reporter) PMID:17244357; (Nematoda Life Stage, in situ reporter) PMID:20460175
- C08E3.13: (Nematoda Life Stage, RNA in situ) PMID:10611331
- srh-210: (Nematoda Life Stage, in situ reporter) PMID:29293491
- peli-1: (Nematoda Life Stage, in situ reporter) PMID:15338614
- goa-1: (Nematoda Life Stage, in situ reporter) PMID:7886455
- lgg-2: (Nematoda Life Stage, in situ reporter) PMID:20523114
- tsn-1: (Nematoda Life Stage, in situ reporter) PMID:15338614
- ttc-7: (Nematoda Life Stage, in situ reporter) PMID:15338614
- ins-5 (Putative insulin-like peptide beta-type 6): (Nematoda Life Stage, in situ reporter) PMID:23539137
- sup-17: (all stages Ce, expression assay) PMID:28068334
- cts-1: (Nematoda Life Stage, in situ reporter) PMID:15338614
- ddo-3: (Nematoda Life Stage, in situ reporter) PMID:15338614; (L4 larva Ce, in situ reporter) PMID:30387556; 1 more
- cacn-1: (Nematoda Life Stage, in situ reporter) PMID:20188721
- sup-21 (tRNA-Trp): (adult Ce, in situ reporter) PMID:27560950; (L4 larva Ce, in situ reporter) PMID:27560950
- inx-12 (Innexin-12): (Nematoda Life Stage, in situ reporter) PMID:19621339
- grl-15: (Nematoda Life Stage, in situ reporter) PMID:15338614
- ZK829.7: (Nematoda Life Stage, in situ reporter) PMID:15338614
- blmp-1: (Nematoda Life Stage, in situ reporter) PMID:17244357
- hst-3.2: (Nematoda Life Stage, in situ reporter) PMID:23451335
- larp-1: (Nematoda Life Stage, in situ reporter) PMID:15338614
- uaf-2: (Nematoda Life Stage, in situ reporter) PMID:15338614
- tsp-21: (L4 larva Ce, in situ reporter) PMID:25978409; (L2 larva Ce, in situ reporter) PMID:25978409; 2 more
- tbb-2: (Nematoda Life Stage, in situ reporter) PMID:15338614
- sahd-1: (Nematoda Life Stage, in situ reporter) PMID:15338614
- wdr-5.1: (Nematoda Life Stage, in situ reporter) PMID:17967446
- sup-33: (L4 larva Ce, in situ reporter) PMID:27560950
- nhr-41: (Nematoda Life Stage, in situ reporter) PMID:17244357
- sec-10 (Exocyst complex component 5): (Nematoda Life Stage, in situ reporter) PMID:25301900
- sqv-4: (Nematoda Life Stage, in situ reporter) PMID:12391315
- gst-30: (Nematoda Life Stage, in situ reporter) PMID:17989133
- dpl-1: (L4 larva Ce, in situ reporter) PMID:22901814
- ppk-1: (Nematoda Life Stage, in situ reporter) PMID:15338614
- mir-84: (Nematoda Life Stage, in situ reporter) PMID:18981266; (Nematoda Life Stage, in situ reporter) PMID:17065234
- nhr-58: (Nematoda Life Stage, in situ reporter) PMID:17244357
- chhy-1: (Nematoda Life Stage, in situ reporter) PMID:20576486

Further genes annotated to more specific terms (101):
- B0034.1 (Glycine rich superfamily member)
- aff-1 (Cell fusion protein aff-1)
- zmp-1 (Matrix metalloproteinase-A)
- eff-1 (Protein kinase domain-containing protein)
- sym-1 (Leucine-rich repeat-containing protein let-4)
- W05B10.4 (Ras-associating domain-containing protein)
- npax-2 (Paired domain-containing protein)
- pepm-1 (Aminopeptidase N-like N-terminal domain-containing protein)
- lin-3 (EGF-like domain-containing protein;Protein lin-3)
- wsp-1 (CRIB domain-containing protein)
- egl-13 (HMG box domain-containing protein;Transcription factor egl-13)
- timp-1 (NTR domain-containing protein)
- pax-2 (Paired box protein 2 homolog)
- fos-1 (Transcription factor fos-1)
- egl-17 (uncharacterized protein)
- unc-129 (BMP-like protein unc-129)
- lin-36 (Protein lin-36)
- lin-26 (Transcription factor lin-26)
- mab-20 (Semaphorin-2A)
- eor-1 (C2H2-type domain-containing protein;Zinc finger protein)
- cdh-3 (Cadherin-3)
- swsn-4 (SWI/SNF chromatin remodeling complex core catalytic subunit swsn-4)
- vab-19 (ANK_REP_REGION domain-containing protein)
- mab-10 (NAB transcription cofactor mab-10)
- R12E2.7 (uncharacterized protein)
- spc-1 (Spectrin alpha chain)
- cdf-1 (Cation diffusion facilitator family protein 1;Zinc transporter 1)
- fbn-1 (EGF-like domain-containing protein)
- toca-1 (Transducer of Cdc42-dependent actin assembly protein 1 homolog)
- nid-1 (Nidogen)
- nhr-25 (Nuclear hormone receptor family member nhr-25)
- srx-4 (G-protein coupled receptors family 1 profile domain-containing protein)
- sma-1 (Spectrin beta chain)
- dsl-1 (Delta-like protein dsl-1)
- evl-20 (ADP-ribosylation factor-like protein 2)
- grl-31 (Ground-like domain-containing protein)
- nhr-67 (Nuclear hormone receptor family member nhr-67)
- swsn-1 (SANT domain-containing protein;SWI/SNF complex subunit SMARCC2;SWIRM-assoc_1 domain-containing protein)
- cdt-2 (WD_REPEATS_REGION domain-containing protein)
- vab-10 (Calponin-homology (CH) domain-containing protein;GAR domain-containing protein;Microtubule-actin cross-linking factor 1;Nesprin-1;Spectrin beta chain)
- gmap-2 (GM2 Activator Protein family member)
- prmt-1 (Protein arginine N-methyltransferase 1)
- pdfr-1 (Calcitonin receptor-like protein 1)
- fntb-1 (Protein farnesyltransferase subunit beta)
- pax-3 (Paired box protein 3 homolog)
- lin-25 (Protein lin-25)
- vab-23 (C4H2-type domain-containing protein)
- cdt-1 (CDT1 Geminin-binding domain-containing protein)
- unc-53 (Adapter protein unc-53;Calponin-homology (CH) domain-containing protein)
- efn-4 (Ephrin-4)
- src-1 (Tyrosine protein-kinase src-1)
- unc-70 (Spectrin beta chain)
- let-23 (Receptor tyrosine-protein kinase let-23;receptor protein-tyrosine kinase)
- csk-1 (Serine-threonine/tyrosine-protein kinase catalytic domain-containing protein;Tyrosine-protein kinase csk-1)
- smp-1 (Sema domain-containing protein;Semaphorin-1A)
- flp-10 (FMRF-Like Peptide)
- smf-1 (NRAMP-like transporter smf-1)
- ZC506.1 (alpha-1,2-Mannosidase)
- gpb-1 (Guanine nucleotide-binding protein subunit beta-1;WD_REPEATS_REGION domain-containing protein)
- daf-6 (SSD domain-containing protein)
- smp-2 (Sema domain-containing protein)
- nhx-5 (Sodium/hydrogen exchanger)
- F44B9.5 (Lipid droplet-regulating VLDL assembly factor AUP1 homolog)
- mig-2 (Ras-related C3 botulinum toxin substrate 1;Signal recognition particle protein)
- rabi-1 (GDP/GTP exchange factor Sec2 N-terminal domain-containing protein)
- egl-30 (Guanine nucleotide-binding protein subunit alpha)
- mir-239.2 (ncRNA)
- ina-1 (Integrin alpha ina-1)
- perm-5 (PERMeable eggshell)
- mob-4 (MOB-like protein phocein)
- grl-10 (Ground-like domain-containing protein)
- eor-2 (EOR-2)
- srh-130 (Serpentine Receptor, class H)
- mrp-1 (ABC-type glutathione-S-conjugate transporter)
- magu-4 (PDZ domain-containing protein)
- noah-1 (uncharacterized protein)
- ser-4 (G-protein coupled receptors family 1 profile domain-containing protein)
- mab-5 (Homeobox protein mab-5)
- sca-1 (Calcium-transporting ATPase)
- cht-3 (Chitinase-like protein C25A8.4)
- let-413 (PDZ domain-containing protein;Protein Scribble homolog let-413)
- egl-26 (Egg-laying defective protein 26)
- lgl-1 (Lethal giant larvae homologue 2 domain-containing protein)
- par-3 (PDZ domain-containing protein;Partitioning defective protein 3)
- tln-1 (FERM domain-containing protein;I/LWEQ domain-containing protein;Talin central domain-containing protein)
- kin-36 (Protein kinase domain-containing protein)
- mir-238 (ncRNA)
- mlck-1 (Protein kinase domain-containing protein)
- unc-31 (Calcium-dependent secretion activator)
- mup-4 (Transmembrane matrix receptor MUP-4)
- sur-2 (Mediator of RNA polymerase II transcription subunit 23)
- unc-44 (AO66 ankyrin;Ankyrin-2;Trans-sialidase;UNC-44;ZU5 domain-containing protein)
- plx-1 (Sema domain-containing protein)
- let-60 (Ras protein let-60)
- rfl-1 (NEDD8-activating enzyme E1 catalytic subunit)
- lag-2 (Protein lag-2)
- snf-3 (Sodium- and chloride-dependent betaine transporter)
- bam-2 (Neurexin-related protein bam-2)
- grd-5 (Ground-like domain-containing protein)
- sqv-7 (UDP-sugar transporter sqv-7)
- dab-1 (PID domain-containing protein)

Identifier: WBbt:0006748
Parent terms: is a hermaphrodite-specific anatomical entity; is a sex organ; part of midbody; part of egg-laying apparatus
Child terms with annotated genes: vulval cell (152)
